Organism: Rattus norvegicus
Source: Gene Ontology annotations
Aspect: biological process
Evidence codes: ISO sequence orthology

Genes annotated directly (1):
- Mgst3 (microsomal glutathione S-transferase 3): involved in, ISO

Further genes annotated to more specific terms (49):
- Akr1b1 (aldo-keto reductase family 1 member B1)
- Akr1c13 (aldo-keto reductase family 1, member C13)
- Atp6v1b1 (ATPase H+ transporting V1 subunit B1)
- Ptgr1 (prostaglandin reductase 1)
- Ptges (prostaglandin E synthase)
- Cd74 (CD74 molecule)
- Ptges2 (prostaglandin E synthase 2)
- Tnfrsf1a (TNF receptor superfamily member 1A)
- Gsta2 (glutathione S-transferase alpha 2)
- Akr1c2 (aldo-keto reductase family 1, member C2)
- Mif (macrophage migration inhibitory factor)
- Sigmar1 (sigma non-opioid intracellular receptor 1)
- Hpgds (hematopoietic prostaglandin D synthase)
- Pnpla8 (patatin like domain 8, phospholipase A2)
- Gstp1 (glutathione S-transferase pi 1)
- Acox1 (acyl-CoA oxidase 1)
- Pdpn (podoplanin)
- AABR07054614.1
- Ces2h (carboxylesterase 2H)
- Hpgd (15-hydroxyprostaglandin dehydrogenase)
- Cyp2s1 (cytochrome P450, family 2, subfamily s, polypeptide 1)
- Tbxas1 (thromboxane A synthase 1)
- Pla2g4f (phospholipase A2, group IVF)
- Ptges3 (prostaglandin E synthase 3)
- Daglb (diacylglycerol lipase, beta)
- Cthrc1 (collagen triple helix repeat containing 1)
- Ptgs1 (prostaglandin-endoperoxide synthase 1)
- Pla2g4a (phospholipase A2 group 4A)
- Akr1c19 (aldo-keto reductase family 1, member C19)
- Akr1c12 (aldo-keto reductase family 1, member C12)
- Pla2g10 (phospholipase A2, group X)
- Comt (catechol-O-methyltransferase)
- Akr1c8 (aldo-keto reductase family 1 member C8)
- Ptges3l (prostaglandin E synthase 3 like)
- Sphk1 (sphingosine kinase 1)
- Ptgs2 (prostaglandin-endoperoxide synthase 2)
- Gsta1 (glutathione S-transferase alpha 1)
- Ptges3l1 (prostaglandin E synthase 3-like 1)
- Ptgis (prostaglandin I2 synthase)
- Sco1 (synthesis of cytochrome C oxidase 1)
- Akr1c12l1 (aldo-keto reductase family 1, member C12-like 1)
- Gstm1 (glutathione S-transferase mu 1)
- Ptgr2 (prostaglandin reductase 2)
- Bdkrb1 (bradykinin receptor B1)
- Ptgds (prostaglandin D2 synthase)
- Akr1c3 (aldo-keto reductase family 1, member C3)
- Prxl2b (peroxiredoxin like 2B)
- Akr1b7 (aldo-keto reductase family 1, member B7)
- Akr1c14 (aldo-keto reductase family 1, member C14)

GO term: prostanoid metabolic process
The chemical reactions and pathways involving prostanoids, any compound based on or derived from the prostanoate structure.
Identifier: GO:0006692
Synonyms: prostanoid metabolism
Parent terms: is a icosanoid metabolic process; is a unsaturated fatty acid metabolic process
Child terms with annotated genes: prostaglandin metabolic process (49); prostanoid biosynthetic process (26)
